salivary gland adenoid cystic carcinoma
Xenopus laevis, Alliance of Genome Resources disease annotations

A salivary gland carcinoma that is characterized by a distinctive pattern in which abnormal nests or cords of epithelial cells surround and/or infiltrate ducts or glandular structures within the affected organ. These structures are typically filled with a mucous-like material or contain abnormal fibrous membranes.

Identifier: DOID:4866
Synonyms: adenoid cystic cancer
Parent terms: is a salivary gland carcinoma; is a adenoid cystic carcinoma
Evidence codes: IEA electronic annotation

Associated genes (4):
- uchl1.L (ubiquitin C-terminal hydrolase L1 L homeolog): implicated via orthology, IEA based on UCHL1 (Hsa)
- mtus1.S (microtubule associated scaffold protein 1 S homeolog): marker via orthology, IEA based on MTUS1 (Hsa)
- mtus1.L (microtubule associated scaffold protein 1 L homeolog): marker via orthology, IEA based on MTUS1 (Hsa)
- uchl1.S (ubiquitin C-terminal hydrolase L1 S homeolog): implicated via orthology, IEA based on UCHL1 (Hsa)
